POU3F3 (POU class 3 homeobox 3)
Homo sapiens, ChEA3 tissue library, heart

Content: genes co-expressed with the factor in samples of this tissue

Co-expressed genes (300):
SLC12A1 PKHD1 PAX2 SLC5A8 HOXD10 CCDC198 PCDH15 ELF5 CLDN8 PTPRO CDH7 HOXD9 FAT2 HOXD4 TFCP2L1 HOXB9 SLC34A1 DACH2 KCNJ16 KCNJ1 ARMC3 LRRIQ1 BMP3 TSBP1 RPL35AP31
FUT9 RXFP2 CASR SIM1 SLC13A1 SLC17A1 SKOR2 FMN1 NOTCH2 KCNJ15 SP8 RP11-577N1.2 HS3ST4 TINAG ZFHX3 POU3F2 AXDND1 NOVA2 RPL21P109 CLDN16 STUM FBXL21P DCD TMEM72 DCHS2
DNAH7 NKAIN3 PIK3C2G HAO2 HOXD3 RP13-644M16.5 AC004945.1 VAV3 CDH16 CFAP43 ATP6V0A4 USP17L2 ONECUT2 PAX8 BTNL2 CLEC18B OLFM3 FAT1 SEMA3D CHRNA7 SPAG17 AC005588.2 DPP6 CUBN HNF4G
HOXA5 RP11-261B23.2 ROBO2 HOXC12 ADGRG2 USP17L11 ADAMTS16 GPC5 LHFPL3 AC009336.19 POU3F4 SULT1C3 IFNK DNAH6 CLEC18A ATRNL1 NEBL DACH1 HOXC4 FAT3 TXNP6 RPL17P19 MECOM TAS2R3 NPAS3
UGT8 GRM7 FREM1 HOXA2 WT1 HOXD8 KIAA1210 ZNF492 SCIN PTPRQ BHMT FRMD1 LRRC19 SYTL2 BMPR1B MST1L AP000866.1 OCA2 RP11-17E4.1 RP11-173G21.1 HNRNPH1 ZIC5 REN DNAH12 NUP58P1
DDX17 EYA1 RP5-862P8.2 DCC RP11-86K22.1 TMPRSS4 NTRK2 NBPF10 AC109631.1 ZNF663P SACK1A DNAH5 TYRO3P PNLIP GEMIN8P3 FAM133CP OPCML CCDC14 USP17L7 GFRA1 DYNC2H1 ZNF736 TSGA10 CCSER1 AC124312.1
UNC5C NEXMIF AC006355.3 AC003989.4 PSMA6P1 PCDH18 ELAVL4 MTND1P32 NDST3 NRG3 HOXC5 NPHS1 SETBP1 ZNF99 NRIP1 PRDX3P3 PEG3 HTR1F CELA3A FCRL5 SLC3A1 MEST AC026348.1 FAT4 ERVW-1
TDRD5 PHACTR2P1 HEPHL1 HGD FAM120C GSG1L TMPO TCP11X2 SPEF2 MAGI2 DNAH14 TRPM3 NOTCH2NLA RP11-183E9.2 BMP10 SLC26A7 RP11-744O11.2 RTKN2 LRP6 HYDIN2 TMEM169 IPCEF1 PDZRN4 PGBD2 PRSS37
ZNF726 FRAS1 PROM2 HOXD11 CA10 ZNF300 WASF1P1 HOXB6 CIMAP1A RFX3 HNRNPA1P2 CSH2 HOXC11 EMX2 UTRN HYDIN SYNE2 ANKRD36 MTMR7 CRYBG1 CENPF RP11-351I21.7 CNKSR3 ANKDD1B CBLN4
RP11-274J7.3 RPL21P32 MDH1B PRKDC AMY2A ATP6V0E1P1 TSPYL5 MBNL3 OTUD4P1 ZBTB7C HOXB3 TAS2R4 CTNNB1 NXF2B MBD5 CSH1 MIB1 MTRNR2L11 TCP11X1 FBXO15 GPC3 GS1-124K5.2 RP11-144O23.8 TIA1 SHANK2
RP4-633I8.3 CSMD3 HTR2B AKAP12 INSYN2A HOOK1 SLC12A2 RP11-780M14.1 AKIRIN1P1 A1CF ETNK1 KIF12 NBAS ADAM32 CCDC169 NBPF14 TBCAP2 PARD3B COBLL1 ZNF37BP KLHDC7A SMAD2 TMPPE HOXC9 ZBP1
RPL3P6 SFPQ ZNF594 TNC LRFN5 PPP1R9A EFHC1 MATR3 RP11-203P23.2 AGXT2 LRATD1 ADGRV1 USP17L22 PRLR ADAMTS20 NR2F1 ITGA8 DNER AC091813.2 HOXA9 RAD51B ITPR1 FEZF2 NXNL2 TMPRSS11D
